Organism: Homo sapiens
Source: Rat Genome Database disease ontology annotations
Evidence codes: EXP inferred from experiment; IAGP association of genotype and phenotype; IEP expression pattern; ISO sequence orthology

Genes annotated directly (183):
- RYR1: IAGP from ClinVar PMID:25741868
- COL5A1: IAGP from ClinVar PMID:19344236; IAGP from ClinVar PMID:28492532
- BMPR1A: IAGP from ClinVar PMID:22703879
- CTSL: ISO PMID:19777444
- NOTCH3: IAGP from ClinVar PMID:26467025
- KIT: IAGP from ClinVar PMID:25741868
- DICER1: IAGP from ClinVar PMID:19556464; IAGP from ClinVar PMID:25741868; IAGP from ClinVar PMID:28492532
- COL1A2: IAGP from ClinVar PMID:21520333
- GFER (growth factor, augmenter of liver regeneration): IAGP from ClinVar PMID:25741868
- TSHR: EXP from CTD PMID:7800007
- POLD1: IAGP from ClinVar PMID:25741868
- H1-4: IAGP from ClinVar PMID:23945933
- MSH6: IAGP from ClinVar PMID:17531815; IAGP from ClinVar PMID:23621914; IAGP from ClinVar PMID:25741868; 1 more
- NHEJ1: IAGP from ClinVar PMID:28492532
- FPR1: IAGP from ClinVar PMID:28492532
- CTNNA1: IAGP from ClinVar PMID:28492532
- SLC22A5: IAGP from ClinVar PMID:15714519
- PNKP: IAGP from ClinVar PMID:17576681
- DUOX2: IAGP from ClinVar PMID:25741868
- FANCG: IAGP from ClinVar PMID:25741868
- ACADM: IAGP from ClinVar PMID:11346377
- CLN8: IAGP from ClinVar PMID:28492532
- WRN (WRN RecQ like helicase): IAGP from ClinVar PMID:25741868
- DNMT1: IAGP from ClinVar PMID:28492532
- COL11A2: IAGP from ClinVar PMID:15922184; IAGP from ClinVar PMID:24033266
- CASP3: ISO PMID:17394799
- TERT: IAGP from ClinVar PMID:28492532
- DSG2: IAGP from ClinVar PMID:23861362
- MCCC2: IAGP from ClinVar PMID:25741868
- CP: ISO PMID:18210749
- CAB39: ISO PMID:18669938
- GINS1: IAGP from ClinVar PMID:28492532
- CASR: IAGP from ClinVar PMID:28492532
- FANCA (FA complementation group A): IAGP from ClinVar PMID:25741868
- CARTPT: EXP from CTD PMID:12395121
- COL1A1: IAGP from ClinVar PMID:11113887
- SPINK1: IAGP from ClinVar PMID:17003641
- FBN2: IAGP from ClinVar PMID:28492532
- ACADVL: IAGP from ClinVar PMID:14517516
- NLRP12: IAGP from ClinVar PMID:28492532
- WHRN: IAGP from ClinVar PMID:21569298
- PPARGC1A: ISO PMID:18669938
- AIRE: IAGP from ClinVar PMID:18682433
- ANK2: IAGP from ClinVar PMID:25650408
- CARD11 (caspase recruitment domain family member 11): IAGP from ClinVar PMID:17576681
- PFKM: IAGP from ClinVar PMID:25741868
- IGF1R: ISO PMID:17447016
- MYLK: IAGP from ClinVar PMID:25741868
- ELP1: IAGP from ClinVar PMID:28492532
- ANKZF1: IAGP from ClinVar PMID:28492532
- CD40: treatment, ISO PMID:16756463
- PCSK1: ISO PMID:15291740; ISO PMID:16497799
- BRCA1: IAGP from ClinVar PMID:25741868
- ANXA5 (annexin A5): ISO PMID:9022675
- PLEC: IAGP from ClinVar PMID:25741868
- SLC6A8 (solute carrier family 6 member 8): IAGP from ClinVar PMID:25741868
- COL6A3: IAGP from ClinVar PMID:28492532
- TRIOBP: IAGP from ClinVar; IAGP from ClinVar PMID:24033266
- COL5A2: IAGP from ClinVar PMID:28492532
- MITF: IAGP from ClinVar PMID:25741868
- TRNT1: IAGP from ClinVar PMID:28492532
- COL12A1: IAGP from ClinVar PMID:25741868; IAGP from ClinVar PMID:28492532
- SUCLA2: IAGP from ClinVar PMID:25741868
- GSR: EXP from CTD PMID:19914224 | treatment, ISO PMID:25242845
- CDKN2A: IAGP from ClinVar PMID:10070944
- SERPINA7 (serpin family A member 7): ISO PMID:2505856
- LZTS1: IAGP from ClinVar PMID:28492532
- PON1: EXP from CTD PMID:14678291
- POLE: IAGP from ClinVar PMID:24033266; IAGP from ClinVar PMID:25741868; IAGP from ClinVar PMID:27701467; 1 more
- SCN1B: IAGP from ClinVar PMID:28492532
- SAMD9: IAGP from ClinVar PMID:28492532
- PEPD: IAGP from ClinVar PMID:12384772
- APOA1: ISO PMID:1466661
- STK11: IAGP from ClinVar PMID:24033266; IAGP from ClinVar PMID:25741868; ISO PMID:18669938
- TTR: IAGP from ClinVar PMID:10772944
- ALB: IAGP from ClinVar; IAGP from ClinVar PMID:12099390
- KCNQ2: IAGP from ClinVar PMID:25741868
- CUBN: IAGP from ClinVar PMID:25741868
- MCM7: ISO PMID:17394799
- FLNA: IAGP from ClinVar PMID:25741868
- LRBA: IAGP from ClinVar PMID:28492532
- ANXA1: ISO PMID:9022675
- SDHA: IAGP from ClinVar PMID:28492532
- KDM5C: IAGP from ClinVar; IAGP from ClinVar PMID:25741868
- SERPINE1: IEP PMID:14512089
- MT-CO1: IAGP from ClinVar PMID:15647368
- APOC3: ISO PMID:8429259
- MB: ISO PMID:25098716
- GPX1: EXP from CTD PMID:19914224; ISO PMID:19914224
- MYH11 (myosin heavy chain 11): IAGP from ClinVar PMID:25741868
- APOA2: ISO PMID:1466661
- CS: ISO PMID:15817832
- SCN11A: IAGP from ClinVar PMID:25741868; IAGP from ClinVar PMID:28492532
- COL3A1: IAGP from ClinVar PMID:20301667
- FBN1: IAGP from ClinVar PMID:24033266; IAGP from ClinVar PMID:25741868; IAGP from ClinVar PMID:28492532
- UGT1A1: ISO PMID:14620509
- OPN1SW: IAGP from ClinVar PMID:28492532
- SERPINA1: IAGP from ClinVar PMID:10194472
- ITGAM: IAGP from ClinVar PMID:16199547; IAGP from ClinVar PMID:25741868
- BRCA2: IAGP from ClinVar PMID:25741868
- RINT1: IAGP from ClinVar PMID:28492532
- ACADSB: IAGP from ClinVar PMID:28492532
- MAP2K1: IAGP from ClinVar PMID:17366577
- GJB2: IAGP from ClinVar PMID:10204859; IAGP from ClinVar PMID:10376574
- RAD50: IAGP from ClinVar PMID:16385572; IAGP from ClinVar PMID:19409520
- ARSL: IAGP from ClinVar PMID:17576681
- VIM: ISO PMID:17306450
- HMOX1: treatment, ISO PMID:23623788
- COL4A1 (collagen type IV alpha 1 chain): IAGP from ClinVar PMID:17078022
- NGLY1: IAGP from ClinVar PMID:28492532
- AQP1: EXP from CTD PMID:12621104
- NLRP3: IAGP from ClinVar PMID:11687797
- APC: IAGP from ClinVar PMID:1316610; IAGP from ClinVar PMID:25741868; IAGP from ClinVar PMID:28492532
- MPO: IAGP from ClinVar PMID:15108282
- ATM: IAGP from ClinVar PMID:17344846
- CACNA1A: IAGP from ClinVar PMID:16325861
- KIF11: IAGP from ClinVar PMID:28492532
- CLPB: IAGP from ClinVar PMID:25597511
- ENO3: IAGP from ClinVar PMID:25741868
- DSP: IAGP from ClinVar PMID:25741868; IAGP from ClinVar PMID:27532257
- MTHFR (methylenetetrahydrofolate reductase): ISO PMID:7990714
- COL17A1 (collagen type XVII alpha 1 chain): IAGP from ClinVar PMID:16199547
- BDH1: ISO PMID:3422549
- RFXANK: IAGP from ClinVar PMID:28492532
- THRB: IAGP from ClinVar; IAGP from ClinVar PMID:10710882; IAGP from ClinVar PMID:10847591; 5 more
- ANXA2 (annexin A2): ISO PMID:9022675
- SOD1: EXP from CTD PMID:19914224 | treatment, ISO PMID:22476324
- PNPLA6: IAGP from ClinVar PMID:25741868
- ATP7B: IAGP from ClinVar PMID:10453196
- NRXN1: IAGP from ClinVar PMID:25741868
- ADIPOQ: ISO PMID:17161219
- NF1: IAGP from ClinVar PMID:10712197; IAGP from ClinVar PMID:25741868
- TMEM126B (transmembrane protein 126B): IAGP from ClinVar PMID:25741868
- LRSAM1 (leucine rich repeat and sterile alpha motif containing 1): IAGP from ClinVar PMID:25741868
- DNMT3A: IAGP from ClinVar PMID:28492532
- GAA: IAGP from ClinVar PMID:18414213
- OPA3: IAGP from ClinVar PMID:25741868
- SPG7: IAGP from ClinVar PMID:21623769
- PDGFRA (platelet derived growth factor receptor alpha): IAGP from ClinVar PMID:25741868
- NPR2: IAGP from ClinVar PMID:28492532
- STAT2: IAGP from ClinVar PMID:28492532
- NR1D1: ISO PMID:1315530
- BRIP1: IAGP from ClinVar PMID:16280053; IAGP from ClinVar PMID:25186627
- CAT: EXP from CTD PMID:23391542; ISO PMID:19914224
- KDM1A: IAGP from ClinVar; IAGP from ClinVar PMID:25741868
- STAT1: IAGP from ClinVar PMID:28492532
- ACADS: IAGP from ClinVar PMID:19800078; IAGP from ClinVar PMID:25741868
- MAP2K2: IAGP from ClinVar PMID:17366577
- PMS2: IAGP from ClinVar PMID:17576681; IAGP from ClinVar PMID:28492532
- MET: IAGP from ClinVar PMID:24728327
- ST3GAL5: IAGP from ClinVar PMID:28492532
- SHANK3: IAGP from ClinVar PMID:25188300
- SLC34A1: ISO PMID:10098486
- IL10: ISO PMID:21474590; ISO PMID:24534949
- HARS1: IAGP from ClinVar PMID:28492532
- ITGB2: IAGP from ClinVar PMID:28492532
- MSH2: IAGP from ClinVar; IAGP from ClinVar PMID:25741868
- ANO5 (anoctamin 5): IAGP from ClinVar PMID:21186264
- SMARCAL1: IAGP from ClinVar PMID:25741868
- CEBPA (CCAAT enhancer binding protein alpha): IAGP from ClinVar PMID:14726504; IAGP from ClinVar PMID:19731081
- DMD: IAGP from ClinVar PMID:25741868; IAGP from ClinVar PMID:28492532
- SIAE: IAGP from ClinVar PMID:17576681
- CDH1: IAGP from ClinVar PMID:20921021
- HLA-DQB1: susceptibility, IAGP PMID:17194971
- KCNQ1 (potassium voltage-gated channel subfamily Q member 1): IAGP from ClinVar PMID:10560595
- RYR2: IAGP from ClinVar PMID:12459180; IAGP from ClinVar PMID:23861362
- SPG11: IAGP from ClinVar PMID:18079167; IAGP from ClinVar PMID:26467025
- PLOD3: IAGP from ClinVar PMID:28492532
- NOD2: IAGP from ClinVar PMID:11385576
- CHEK2: IAGP from ClinVar PMID:10617473; IAGP from ClinVar PMID:15492928; IAGP from ClinVar PMID:25085752; 1 more
- DYNC1H1: IAGP from ClinVar PMID:28492532
- SOD2: EXP from CTD PMID:19914224
- SLC39A13: IAGP from ClinVar PMID:28492532
- GABRA1: IAGP from ClinVar PMID:28492532
- BLM: IAGP from ClinVar PMID:25741868
- DNAJB6: IAGP from ClinVar PMID:17576681
- SCN4A: IAGP from ClinVar PMID:1310898
- ALMS1: IAGP from ClinVar PMID:25741868
- UCP3: ISO PMID:17012607
- PALB2: IAGP from ClinVar PMID:25186627
- SLC9A1: ISO PMID:12039959
- STRA6: IAGP from ClinVar PMID:19839040
- TSC2: IAGP from ClinVar PMID:25741868

Genes annotated directly: IAGP from ClinVar (18):
SYT12, GFAP, POLG, EEF2, TCF4, ASH1L, ARID2, OXA1L, SYNE4, DDX3X, ZNF469, CHMP2B, UTRN, CAPN3, HSPB1, SASH3, SCAF1, PNPLA3

Further genes annotated to more specific terms (67):
- ADRB2 (adrenoceptor beta 2)
- ALPL (alkaline phosphatase, biomineralization associated)
- ARID5B (AT-rich interaction domain 5B)
- B3GNT2 (UDP-GlcNAc:betaGal beta-1,3-N-acetylglucosaminyltransferase 2)
- BTNL2 (butyrophilin like 2)
- C4A (complement C4A (Chido/Rodgers blood group))
- C4B (complement C4B (Chido/Rodgers blood group))
- CA1 (carbonic anhydrase 1)
- CACNA1S (calcium voltage-gated channel subunit alpha1 S)
- CCL2 (C-C motif chemokine ligand 2)
- CD4 (CD4 molecule)
- CD40LG (CD40 ligand)
- CTLA4 (cytotoxic T-lymphocyte associated protein 4)
- CYP1A1 (cytochrome P450 family 1 subfamily A member 1)
- ENG (endoglin)
- ESR2 (estrogen receptor 2)
- FAS (Fas cell surface death receptor)
- FCRL3 (Fc receptor like 3)
- FKBP1B (FKBP prolyl isomerase 1B)
- GC (GC vitamin D binding protein)
- GSTP1 (glutathione S-transferase pi 1)
- HLA-B (major histocompatibility complex, class I, B)
- HLA-DQA1 (major histocompatibility complex, class II, DQ alpha 1)
- HLA-DRB1 (major histocompatibility complex, class II, DR beta 1)
- HLA-DRB3 (major histocompatibility complex, class II, DR beta 3)
- ICAM1 (intercellular adhesion molecule 1)
- IFIH1 (interferon induced with helicase C domain 1)
- IFNG (interferon gamma)
- IGF1 (insulin like growth factor 1)
- IL13 (interleukin 13)
- IL17A (interleukin 17A)
- IL18 (interleukin 18)
- IL1A (interleukin 1 alpha)
- IL1B (interleukin 1 beta)
- IL1RN (interleukin 1 receptor antagonist)
- IL2 (interleukin 2)
- IL23R (interleukin 23 receptor)
- IL3 (interleukin 3)
- IL4 (interleukin 4)
- IL6 (interleukin 6)
- IL6R (interleukin 6 receptor)
- ITGB3 (integrin subunit beta 3)
- KCNJ18 (potassium inwardly rectifying channel subfamily J member 18)
- KIF1A (kinesin family member 1A)
- LTA (lymphotoxin alpha)
- MT-CYB (mitochondrially encoded cytochrome b)
- OGG1 (8-oxoguanine DNA glycosylase)
- PDCD1 (programmed cell death 1)
- PPARG (peroxisome proliferator activated receptor gamma)
- PTGS2 (prostaglandin-endoperoxide synthase 2)
- PTPN22 (protein tyrosine phosphatase non-receptor type 22)
- RNASET2 (ribonuclease T2)
- RSPO4 (R-spondin 4)
- SCD (stearoyl-CoA desaturase)
- STAT4 (signal transducer and activator of transcription 4)
- STAT6 (signal transducer and activator of transcription 6)
- TG (thyroglobulin)
- TGFB1 (transforming growth factor beta 1)
- TNF (tumor necrosis factor)
- TNFRSF8 (TNF receptor superfamily member 8)
- TNFSF8 (TNF superfamily member 8)
- TP53 (tumor protein p53)
- TPO (thyroid peroxidase)
- TSHB (thyroid stimulating hormone subunit beta)
- TSHR-AS1 (TSHR antisense RNA 1)
- VDR (vitamin D receptor)
- VEGFA (vascular endothelial growth factor A)

Disease: hyperthyroidism
A thyroid gland disease that involves an over production of thyroid hormone.
Identifier: DOID:7998
Synonyms: hyperthyroid; overactive thyroid; primary hyperthyroidism
Parent terms: is a thyroid gland disease
Child terms with annotated genes: nonautoimmune hyperthyroidism (2); familial gestational hyperthyroidism (1); selective pituitary thyroid hormone resistance (1); Graves' disease (74); thyrotoxicosis (7)
